# Oculocutaneous albinism type II

Organism: Homo sapiens
Source: Harmonizome dataset DISEASES Text-mining Gene-Disease Association Evidence Scores 2025
Set type: disease
Association: gene-disease associations from automated text-mining of biomedical literature
Measurement: association by text-mining

Genes (49):
OCA2, TYR, SLC24A5, SLC45A2, HPS4, SLC38A8, TYRP1, SLC24A4, HPS6, HPS3, ASIP, GABRA5, HPS5, HERC2, LRMDA, LUZP2, RCC1L, GABRG3, MC1R, TUBGCP5, BLOC1S3, OTUD7A, RBSN, GPR143, UBE3A,
NIPA2, TRPM1, LRRC49, SNRPN, POM121L12, LCT, FRMD7, AP3D1, FYCO1, GABRB3, KLF13, ANKRD24, BLOC1S6, NHS, PAX6, DTNBP1, DCT, UNC50, ETFA, UXS1, GLO1, BLOC1S5, SLC4A11, DOK6
